Organism: Streptococcus pyogenes
Source: iModulonDB, dataset modulome
Method: independent component analysis of an RNA expression compendium
Expression variance explained: 4.43%

Member genes:
- nanE (SP5448_01210): N-acetylmannosamine-6-phosphate 2-epimerase [Carbohydrate transport and metabolism]
- SP5448_01215: sugar ABC transporter substrate-binding protein [Carbohydrate transport and metabolism]
- SP5448_01220: acetylneuraminate ABC transporter permease [Inorganic ion transport and metabolism]
- SP5448_01225: sugar ABC transporter permease [Inorganic ion transport and metabolism]
- SP5448_01230: membrane protein [Function unknown]
- nanH (SP5448_01235): N-acetylneuraminate lyase [Function unknown]
- glk_1 (SP5448_01240): hypothetical protein [Function unknown]
- yhhS (SP5448_01675): multidrug MFS transporter [Function unknown]
- SP5448_02475: hypothetical protein [Function unknown]
- citM (SP5448_05105): citrate transporter [Energy production and conversion]
- guaC (SP5448_05315): guanosine 5'-monophosphate oxidoreductase [Nucleotide transport and metabolism]
- sagE (SP5448_06720): streptolysin associated protein SagE [Function unknown]
- sagC (SP5448_06730): streptolysin associated protein SagC [Function unknown]
- licT (SP5448_07170): transcription antiterminator BglG [Transcription]
- ccpA (SP5448_07415): catabolite control protein A [Transcription]
- prtP_1 (SP5448_07800): peptidase S8 [Posttranslational modification, protein turnover, chaperones]
- prsA_2 (SP5448_08790): foldase [Cell wall/membrane/envelope biogenesis]
- celB_2 (SP5448_08845): PTS cellobiose transporter subunit IIC [Carbohydrate transport and metabolism]
- celA (SP5448_08850): cytochrome C biogenesis protein CcmE [Carbohydrate transport and metabolism]
- celC (SP5448_08855): PTS cellobiose transporter subunit IIA [Carbohydrate transport and metabolism]

iModulon: NanR iModulon
Regulator: NanR
Category: Uncharacterized
Overlap with the known regulon: precision 35%, recall 100%
